# glycogen degradation II

Organism: Saccharomyces cerevisiae
Source: YeastCyc, ConsensusPathDB

Genes (5):
PGM1, GPH1, GDB1, SGA1, PGM2
